Organism: Danio rerio
Source: FishEnrichr library GO Biological Process 2018
Set type: genes annotated to a Gene Ontology biological process

Genes (9):
- aifm2 (AIF family member 2, ferroptosis suppressor)
- atg3 (autophagy related 3)
- baxa (BCL2 associated X, apoptosis regulator a)
- baxb (BCL2 associated X, apoptosis regulator b)
- dnm1l (dynamin 1L)
- fis1 (fission, mitochondrial 1)
- hspd1 (heat shock protein family D (Hsp60) member 1)
- si:dkey-32e23
- zgc:153993 (zgc:153993)

Set: apoptotic mitochondrial changes (GO:0008637)
